# UMP salvage

Organism: Aspergillus nidulans FGSC A4
Source: Gene Ontology annotations
Aspect: biological process
Evidence codes: IEA electronic annotation

Any process which produces UMP, uridine monophosphate, from derivatives of it (e.g. cytidine, uridine, cytosine) without de novo synthesis.

Genes annotated directly (1):
- ANIA_07502 (uridine kinase family protein): involved in, IEA

Identifier: GO:0044206
Synonyms: UMP biosynthesis via nucleoside salvage pathway; UMP biosynthetic process via nucleoside salvage pathway
Parent terms: is a UMP biosynthetic process; is a pyrimidine ribonucleotide salvage
